MECP2 (methyl-CpG binding protein 2)
Homo sapiens, ChEA3 tissue library, liver

Content: genes co-expressed with the factor in samples of this tissue

Co-expressed genes (300):
ZNF609 KMT2D SPEN EP300 BAZ2A PRRC2B ARID2 MTCL2 MED13L ARID1B CREBBP NSD1 OGT RUNX1 FOXK1 UBR5 KMT2C MACF1 ASH1L TRRAP SSH1 TLE3 KAT6A KMT2A RNF213
YLPM1 WNK1 CHD3 ITPR1 HUWE1 PRRC2A IGF1R ATN1 DGKH FOXJ2 ITPKB BCL2 ZMIZ1 SMAD2 PEAK1 IRX5 NCOA3 RILPL1 POLR2A HTT NF1 SP1 ZFYVE26 DIDO1 RERE
SMCR8 PRR12 SRCAP DDX17 PKD1P6 EHMT1 SIN3A STARD9 BPTF MAP3K12 TCF20 NOTCH2 SFT2D2 KANSL1 HECTD4 ODF2L SETD1B CEP295NL MLXIP FAM193A ZNF236 PROB1 SNX29 ADCY3 FAM241A
AAK1 PHC3 MAML1 ERC1 ANKLE2 TBC1D8B SYNGAP1 DCAF16 ZZEF1 WASF2 HIVEP3 EP400 ZNF142 MIPOL1 TP53BP1 PIK3R3 ILF3 HCFC1 TET3 PSMD10P1 TANC2 CHD8 ZNF8 FAM227A SZT2
TNRC18P1 SETD2 GATAD2B GPATCH2L UBR4 TMEM45A ZNF496 PKD1 PROSER3 NEDD4 CBL RPAP2 MADD SRGAP1 CBX5 POLE MORC4 MED12 SRRM2 PPIP5K1 WDPCP NCOR2 ARID1A THSD4 PRPF8
SUPT6H ATP9B NUFIP2 KPNA5 REV3L KDM2A VPS13B LA16C-431H6.6 MSI2 CFLAR KLC1 HERC2 SMG1 HIP1 FRYL PRDM2 BTBD7 CAMSAP1 PCNT VPS13D ZNF618 PBX1 BRWD3 NSD3 HERC1
ZFC3H1 HNRNPA1P14 RP11-124L9.2 RLIM KDM3B AGO2 XRCC2 NUP98 RABGAP1 BLOC1S6 CEP68 VPS53 DENND5A ZNF736 HOXC6 E2F3 CELSR2 ZC3H4 PDZD2 TNRC6B UBXN7 DOCK1 NR2C2 CHD2 NUP214
AGO3 MYO9B USP34 SFPQ CCNT1 TRPS1 MDM4 DNMT1 ORC4 POLR1A RAI1 N4BP3 KMT2E CNOT1 FAM13B HDAC7 SAMD4B MTR CHD4 SMARCC2 NIPBL ZNF107 ZC3HAV1 ALMS1 ASXL2
TRIO ZBTB4 TRAF3 SETD5 CELSR1 LCOR BLTP2 RBM28 POGZ AHCTF1 SIPA1L3 RP11-486B10.4 SOCS7 EMSY DROSHA JADE2 ZNF445 USP36 NIBAN1 OPHN1 RCC2 DYNC1H1 EXOC4 TNRC18 ZNF621
CYSLTR1 FTO ZNF431 SHISA9 PKD1P1 LPP TBC1D9 KANSL3 NUTM2B MAVS RBMS2 RP11-497H16.5 NOTCH1 ABL1 NUP153 CASZ1 CYB5R5 TMEM212 CHD6 TEAD2 NCOA6 KATNIP CUX1 KDM5A SON
HIF1AN BOD1L1 SYNE2 ASTN2 ZNF37BP VPS13C GSG1 ANKRD11 CSNK1E PLCD4 PHF21A NSD2 ATRX PTPRS SLC35E2B WDR26 ANTXR1 GTPBP1 DIP2A FBXO41 MRTFB FRK WDFY3 SUGP2 MACROH2A1
PHF20 CFAP54 S100PBP PCDHGA5 VPS39 ASB3 ZNF532 INO80 AGO1 KPNB1 CBX6 PHF21B ORAI2 MTF1 ABCC5 LRBA SYCP2 MGA TAF1 ADNP RCOR1 ZMYND8 HTN1 KIF13A SMG1P1
